Gene list: TG(16:0/22:2(13Z,16Z)/22:5(4Z,7Z,10Z,13Z,16Z))
Species: Homo sapiens
Database: Harmonizome dataset HMDB Metabolites of Enzymes
Link: http://www.hmdb.ca/metabolites/HMDB44409
Set type: metabolite
Association: protein-metabolite associations by manual literature curation
Measurement: association by literature curation

Genes (34):
APOA1, APOA4, APOA5, APOB, APOC3, APOE, CD36, CEL, CES1, CETP, CPT1A, CPT1B, CPT2, DGAT1, DGAT2, LIPA, LIPC, LIPE, LIPF, LIPG, LPL, MGLL, MOGAT1, MOGAT2, MOGAT3,
MTTP, P4HB, PLB1, PNLIP, PNLIPRP1, PNLIPRP2, PNPLA3, PNPLA4, SLC27A1
